# occipital horn syndrome

Organism: Mus musculus
Source: Alliance of Genome Resources disease annotations
Evidence codes: IEA electronic annotation

A metal metabolism disorder characterized by hyperelastic and bruisable skin, hernias, bladder diverticula, hyperextensible joints, varicosities, abnormal copper transport, and multiple skeletal abnormalities that has material basis in X-linked recessive inheritance of mutations in ATP7A on Xq21.1. This disorder is allelic to Menkes disease.

Associated genes (2):
- Atp7a (ATPase, copper transporting, alpha polypeptide): implicated via orthology, IEA based on ATP7A (Hsa), CCC2 (Sce)
- Atp7b (ATPase, copper transporting, beta polypeptide): implicated via orthology, IEA based on CCC2 (Sce)

Identifier: DOID:0111272
Synonyms: EDS9; EDS IX; Ehlers-Danlos syndrome, occipital horn type; Ehlers-Danlos syndrome type 9; Ehlers-Danlos syndrome type IX; OHS
Parent terms: is a X-linked recessive disease; is a Ehlers-Danlos syndrome; is a cutis laxa; is a metal metabolism disorder
